# nucleoprotein

Organism: Homo sapiens
Source: Harmonizome dataset GeneRIF Biological Term Annotations
Set type: biological term
Association: gene-biological term associations from literature-supported statements describing functions of genes
Measurement: association by literature curation

Genes (31):
IRF3, BLM, MAVS, REL, CLU, AHNAK2, KPNA1, PDCD6IP, POT1, TSG101, ACD, TP53, ACTN4, AR, DMC1, RAD52, NFKB1, RAD51B, HMGB1, TCF7, IFIH1, IFNB1, RAD51, CALR, TRIM22,
RAD51C, MX1, FBH1, PPIE, KRT1, BRCA2
